# Highly expressed in Embryonic stem cell H7

Organism: Homo sapiens
Source: miEAA, Cellular miRNAome Highly expressed mature

microRNAs (11):
hsa-miR-10a-5p, hsa-miR-133a-3p, hsa-miR-143-3p, hsa-miR-148a-3p, hsa-miR-191-5p, hsa-miR-22-3p, hsa-miR-26a-5p, hsa-miR-27a-3p, hsa-miR-30d-5p, hsa-miR-92a-3p, hsa-miR-99b-5p
